Gene set: abnormality of the costochondral junction
Species: Homo sapiens
Database: Harmonizome dataset GWASdb SNP-Phenotype Associations
Description: Any anomaly of the costochondral junction. The costochondral junctions are located between the distal part of the ribs and the costal cartilages, which are bars of hyaline cartilage that connect the ribs to the sternum. (Human Phenotype Ontology, HP_0000919)
Link: http://jjwanglab.org/gwasdb/gwasdb2/gwasdb2/go_trait/HP:0000919
Set type: phenotype
Association: gene-phenotype associations by manual GWAS curation
Measurement: genetic association by data aggregation from genome-wide association and other genetic association studies

Genes (365):
HLA-DRA, IL23R, STAT4, TSBP1, LPP, ATG16L1, NOTCH4, TNXB, BLTP1, OTUD3, ATXN2, ITGAM, HLA-DPA1, ERBB3, BAG6, TAP2, MCCD1, CARINH, HLA-F-AS1, EHMT2, CLEC16A, HLA-DMB, C2, NAA25, CD58,
NKX2-3, ETS1, CTSH, HLA-DQA2, HLA-DQB2, HLA-DRB4, IL13, EVI5, TAGAP, ZGPAT, CFB, TRAF1, TNFRSF1A, TNFSF14, AHI1, TNPO3, LACC1, BTNL2, PUS10, TNIP1, HLA-DQA1, TNFAIP3, GSDMB, CEP43, MST1,
MMEL1, BACH2, GLIS3, ANKRD55, CD86, SIRPG, IL2RA, HLA-DMA, CCR6, CD69, IFIH1, PRKD2, CYP24A1, METTL1, CDSN, PSORS1C1, POU5F1, CTLA4, CBLB, STAT3, SP140, PTPN2, TNFSF15, TCF19, SLC30A7,
KIF1B, BANK1, RNF5, BRD2, NCOA5, SPRED2, PPT2, CDKAL1, ZMIZ1, STAT2, LOC100506459, ITLN1, JAZF1, INAVA, ATXN2L, AGAP2, HORMAD2, SBNO2, DHX16, ICOSLG, AGER, TIMMDC1, MALT1, CD247, CD6,
IGF2, PHRF1, DKKL1, MAPK1, ZNF767P, SKAP2, ICOS, RNASEL, HLA-DPB1, PXK, PLEK, PVT1, ARHGAP31, CD40, CLECL1, CD226, SPATA2, MPV17L2, MERTK, C6orf15, ADAD1, SLC15A2, UBASH3A, BATF, CIMAP1B,
IL7R, CTNNA3, MLANA, ZFP90, LOC100506047, SLC44A4, IL17REL, MACIR, FAM107A, HLA-F, RPS6KB1, KCNMA1, ZBTB46, MANBA, SOX5, PRRC2A, HSPA1L, WHR1, MGAT5, EPS15L1, SKIC2, HCG22, HACE1, PRKRA, SPEF2,
LOC100294145, NELFE, SAE1, AK5, SUMF1, MSH5, MPHOSPH9, MYNN, SNHG28, TMEM39A, CLSTN2, SYK, GRB10, ARHGEF10, GPC5, PVR, ZNF433, KIF21B, VAV2, TRIM31, KANK1, MUCL3, LINC01551, ASAP1, PDZRN4,
CSMD1, LEKR1, NDFIP1, DNAJB11, RAPGEF5, RPL5, RREB1, RELN, FCRL3, NRXN1, MOG, C1GALT1, ALPK2, TRIM2, EGFL6, CHST12, PLCL2, NLRP11, CARMIL1, SLC24A3, TIAM1, TOGARAM2, TLL1, PCSK5, YWHAG,
MET, AXDND1, OPCML, TG, KPNB1, IL12A, LOC100506023, NCKAP5, GPR75-ASB3, SAMD12, VTI1A, POPDC3, POU2F3, FHIT, DDX39B, IMMP2L, HSDL1, ETV6, CDH18, PCDH7, DYSF, DIPK1A, ELMO1, ERBB4, PHACTR2,
HS6ST3, TRIM10, HDAC9, SDCBP2, NXN, TBC1D4, CLDN14, RNF213, PARD3B, TNKS, SMAD3, EFNA5, APBB1IP, MCTP2, CNDP2, GRM7, DGKQ, DPPA2, PKIA, HEMK1, RBMS3, CCHCR1, MAML3, GATC, CYFIP1,
NKAIN2, ALDH1A2, EVA1A, HSD17B2, CD300A, ZNF423, NSD1, CASK, COL27A1, SLIT3, NPHS2, DENND1A, ERG, TGFBR3, LRRC4C, PSORS1C2, ANKRD26P3, GRIK1, NRG1, GALNT17, CTNND2, STX8, E2F5, MAGEB10, TNP2,
RBFOX1, TRAPPC9, ST6GALNAC3, LOC388210, CACNA2D1, CPVL, MUC22, PTCHD1-AS, CPE, KSR2, ARHGEF12, CADM2, MUC21, SYN3, ZBTB20, CRACD, CPNE4, AACS, RIN2, BABAM2, ARHGEF3, TRIM26, ASB3, APOM, DNAAF4,
A2ML1, PLXNA2, CNTN6, ROBO2, OSBP2, NCF4, IL6, EPHA6, SFSWAP, LOC158435, RPS6KA1, ARHGAP17, PPP3CA, ZFP69, IL7, RAB3B, HNRNPLL, RRP1B, ALK, ARMC9, GFI1, AGBL1, KDM4C, TSPAN16, IRAK2,
GRIK4, GIMAP1-GIMAP5, DSCAML1, NOL10, TENM4, CENPM, AGPAT1, CHODL, RSPO2, NPAS3, C1QB, SUSD3, DOCK2, SORBS2, CADPS2, FBXO32, USP8, HPGDS, DNM3, LRRK1, UNC5B, PTGER3, CTNNA2, ICAM3, PDZD2,
CDH11, TTYH2, IL12RB2, HAPLN1, COL25A1, PAK5, TAFA1, MXD1, HDGFL3, DIAPH1, CYB5B, LOC440600, KLRB1, DSCAM, STK39
